Transcription factor: NPAS4 (neuronal PAS domain protein 4)
Species: Homo sapiens
Database: ChEA3 tissue library, endocrine glands
Content: genes co-expressed with the factor in samples of this tissue

Co-expressed genes (300):
MARK2P13, OR1G1, PDX1, OR52B3P, RP11-546B8.6, PADI6, SLC22A12, CTC-499B15.1, AZGP1P2, ENO1P2, SPATA31D2P, ZSWIM5P2, ESRRAP1, KRTAP5-8, RP11-504E21.1, RP11-366M4.8, FAM166AP3, CTD-2126E3.5, RP11-561N12.5, OR6B1, GAGE10, MROH3P, PPP1R26P5, RP11-679I18.4, TAS2R62P,
PPP1R26P2, RP11-366M4.18, CFHR5, PUDPP1, SPPL2C, RP11-347H15.2, ZSWIM5P1, PTBP1P, VAX1, RP11-147B8.4, RP11-126O22.6, RP11-85L21.5, VN1R76P, RP11-378I6.2, CTBP2P7, SPMAP1, ASNSP6, REXO1L4P, TSPY3, TSPY2, TMCO5A, SMARCE1P5, OR51F3P, CTC-360J11.7, TMEM89,
IFNA4, OR8K5, OR8D4, TP53TG3E, PLA2G2F, AC005014.5, OR7E15P, AC006466.5, AADACL3, SRIP1, RP11-379K17.5, OR10K1, CLUHP5, ZEB2P1, TSPY8, RP11-368M16.10, GAS2L2, AC136616.1, RP11-681L4.2, ITM2BP1, RP11-597A11.4, AC092421.1, AC084121.17, PYHIN5P, CTD-2267G17.2,
OR7E115P, LPCAT2BP, OR13C9, RPSAP62, C3P1, TSPY10, IMPDH1P6, OR4K14, RPL31P52, RP5-1059H15.1, CRISP1, RP11-20B24.3, SLAMF9, ATOH1, LL0XNC01-116E7.5, CH17-13I23.2, CIMIP7, RFKP2, RP11-25C15.1, TRMT112P7, SLC38A8, DUX4L34, FRG2LP, RP11-348A7.1, GUSBP10,
TSEN15P1, HM190170.1, AK4P2, RP11-1084J3.1, KRT8P47, RIMKLBP1, KRT8P7, CYP4F34P, SNRPFP2, DUX4L46, RP11-108N13.1, HTR1B, RP11-635O16.1, FAM166AP2, FAM90A21P, TUBB4BP5, RP11-160C18.4, TBC1D3P6, RP11-434C1.5, XXBAC-B476C20.10, LMX1A, IFNA16, RP11-306K13.1, CEND1P1, RP11-391J13.1,
KIF2B, RP11-323I15.2, TRPC3, RP11-126O22.7, RP11-548K12.4, C1GALT1P3, MTND5P3, RBM22P5, C4orf50, AC023274.6, ABCD1P3, RP11-213G2.5, RP11-351I21.6, OR3A2, RP11-384B12.3, PRB1, RP11-108B14.4, CTD-2022H16.1, FUNDC2P4, PPP2R2DP1, CTD-3088G3.4, TBX10, IL22RA2, SLC25A5P6, DUSP29,
CCT4P1, UNC93A, KCNH4, RP11-19G24.2, AZGP1P1, RP11-378J18.6, SSX7, RPS5P2, TRIM49D2, RP11-83A24.1, RP11-451O13.1, OR5AW1P, RP11-184C23.4, RP11-358N4.3, CYP4F2, CCIN, USP17L7, AC027124.2, COL6A4P2, DNM1P48, OR10G5P, OR2T11, RP11-44F14.4, RP11-67H24.1, GS1-304P7.2,
CH507-154B10.3, MRPS21P8, SPATC1, OR4C15, RP11-96K14.1, PRAMEF5, PCMTD1P7, AHCYP4, RP11-3J11.1, RP11-536C10.11, POM121L10P, RP11-613H2.3, TRIM49D1, OR5P1P, RP11-163O19.3, OR7E111P, CTB-50L17.2, AC112198.1, RP11-1325J9.1, H1-8, RP11-694I15.7, SDCBPP2, SNX33P1, HMGB3P5, SNAI3,
RP11-690C23.4, CTD-2110K23.1, RP11-807H22.6, AFG3L2P1, AF131216.1, HMGA1P7, DUX4, AC087499.5, RP11-74E24.2, RP11-331F4.1, OR7E140P, PGC, CTD-2517O10.5, ETV3L, RP11-744H18.1, RP11-9M16.3, CTD-2224J9.7, TP53TG3C, PTMAP1, CIMAP2, ZSWIM5P3, OR5B2, PPP6R2P1, PFKFB1, SPDYE20P,
GARIN1A, CYP2G2P, GRID2IP, CTD-2119L1.1, RP11-548K12.3, GUCY2GP, DUSP8P2, SERBP1P3, MAFIP, RP11-9E13.4, CHRM1, FAM194C, RP11-71B7.1, ARMH1, LGALS16, DUX4L37, CCDC63, LDHAL6DP, MYF5, NLRP6, PPP1R10P1, OLFM3, KCTD9P2, SCOCP1, IGFL1P1,
NPB, SSX6P, ISX, PIGZ, MGAT4D, RP11-506H20.2, USP17L8, OR7E4P, RP11-287J9.1, RP11-176H8.3, TERT, CTA-292E10.7, C16orf90, RP1-209B5.2, RPL21P24, CTD-2272G21.2, RP11-561O4.1, MICD, RPL21P1, RP11-576C12.1, PDIA2, LCE1E, RLBP1, OR10H4, USP17L20,
CEACAMP1, NCAN, RPL34P6, DLK2, HOXA2, NOX3, UNC93B7, SNRPCP14, FAM197Y2, TUBG1P, OR7E126P, CLEC18B, GJC3, SSX4, SSX4B, GAPDHP55, GOLGA6C, TP53TG3F, FXYD4, FEN1P1, AC006987.6, RP11-173M1.5, PRR23D2, RP11-378J18.10, TBC1D29P
